DisGeNET Gene-Disease Associations
Organism: Homo sapiens
Source: Harmonizome
Gene-disease associations sourced from curated repositories, GWAS catalogues, animal models and the scientific literature

COG1, SNRPB (Posterior Rib Gap)
HRAS, NRAS, RASSF7 (Genitourinary Dysplasia)
ACADVL, COX16, FXN, HFE, PUS1 (Pearson'S Marrow-Pancreas Syndrome)
ABCB11, ABCB4, ATP8B1 (Abnormal Liver Function Tests During Pregnancy)
ALDH2 (Chlorpropamide-Alcohol Flushing)
CD34, CDKN2A, KDR, MYC, PRDX1 (Bone Fibrosarcoma)
MARCHF1 (Novel Influenza A/H1N1)
IDS, IL4 (Perseverative Thinking)
GCH1, IFT122 (Pyramidal Tract Dysfunction)
FGFR1, MED12 (Metastatic Leiomyosarcoma)
JAG1, NF1 (Mid Aortic Syndrome)
BMP5, FGFR2, NT5E (Congenital Microtia)
VPS33A (Mucopolysaccharidosis-Plus Syndrome)
FGFR3 (Thimble-Shaped Middle Phalanges Of Hand; The middle phalanx of finger resembles a thimble, a small metal cap to protect the finger while sewing that has a broad (proximal) base and narrower top, whereby both base and top are flat. (Human Phenotype Ontology, HP_0006193))
EXTL3 (Immunoskeletal Dysplasia With Neurodevelopmental Abnormalities)
FLNA (Sinus Of Valsalva Aneurysm)
FGF10, FGFR2, FGFR3, IHH (Radial Deviation Of The 3Rd Finger; Displacement of the 3rd finger towards the radial side (i.e., towards the thumb). (Human Phenotype Ontology, HP_0009462))
CD38, SS18, SSX2, SYT1 (Monophasic Synovial Sarcoma)
APC (Adenomatous Polyposis Coli With Congenital Cholesteatoma)
MMP9 (Chronic Hepatic Encephalopathy)
BCL2 (Metastatic Bladder Urothelial Carcinoma)
TNXB (Quadricuspid Aortic Valve)
CASP3 (Lateral Developmental Cyst Of Jaw)
VWF (Acquired Factor X Deficiency Disease)
VEGFA (Glomeruloid Hemangioma)
LONP1, PIM1, RUNX1, RUNX1T1, UROD (Trisomy 15)
BRD2 (Delayed Adrenarche)
CD274, FOXP3, IL2RA, ISG20, TGFB1, XIAP (Granulomatous Hepatitis)
DMTN (Prolonged Lymphopenia)
FHL1, HMGCR, LIM2, NFATC1, PDLIM5 (Reducing-Body Myopathy)
